GO term: signaling receptor complex adaptor activity
Species: Schizosaccharomyces pombe
Database: Gene Ontology annotations
Description: The binding activity of a molecule that provides a physical support for the assembly of a multiprotein receptor signaling complex.
Identifier: GO:0030159
Synonyms: receptor signaling complex adaptor activity; receptor signaling complex scaffold activity; receptor signaling complex scaffold protein activity; receptor signalling complex adaptor activity; receptor signalling complex scaffold activity
Parent terms: is a signaling adaptor activity
Aspect: molecular function
Evidence codes: IBA biological aspect of ancestor; IDA direct assay

Genes annotated directly (1):
- git5 (G protein beta subunit Git5): enables, IDA (has input gpa2; part of adenylate cyclase-activating glucose-activated G protein-coupled receptor signaling pathway) PMID:20139237; IDA (has input git3; part of adenylate cyclase-activating glucose-activated G protein-coupled receptor signaling pathway) PMID:20139237; IBA
